# cellular response to lipid hydroperoxide

Organism: Mus musculus
Source: Gene Ontology annotations
Aspect: biological process
Evidence codes: ISO sequence orthology

Any process that results in a change in state or activity of a cell (in terms of movement, secretion, enzyme production, gene expression, etc.) as a result of a lipid hydroperoxide stimulus. Lipid hydroperoxide is the highly reactive primary oxygenated products of polyunsaturated fatty acids.

Genes annotated directly (1):
- Mgst1 (microsomal glutathione S-transferase 1): involved in, ISO

Identifier: GO:0071449
Synonyms: cellular response to LHPO
Parent terms: is a response to lipid hydroperoxide; is a cellular response to lipid; is a cellular response to hydroperoxide
